eukaryotic translation initiation factor 3 complex, eIF3e
Xenopus laevis, Gene Ontology annotations

An eukaryotic translation initiation factor 3 complex that contains the PCI-domain protein eIF3e.

Identifier: GO:0071540
Synonyms: eIF3e-containing eukaryotic translation initiation factor 3 complex
Parent terms: is a eukaryotic translation initiation factor 3 complex
Aspect: cellular component
Evidence codes: IEA electronic annotation

Genes annotated directly (2):
- eif3e.L (eukaryotic translation initiation factor 3 subunit E L homeolog): part of, IEA
- eif3e.S (eukaryotic translation initiation factor 3 subunit E S homeolog): part of, IEA
